LINC01460
Homo sapiens, Enrichr library lncHUB lncRNA Co-Expression

Set type: genes whose expression correlates most with the named gene across public RNA-seq samples
Resource: https://amp.pharm.mssm.edu/lnchub/

Genes (100):
- LIAT1 (ligand of ATE1)
- PRKCI (protein kinase C iota)
- NXNL2 (nucleoredoxin like 2)
- RHEX (regulator of hemoglobinization and erythroid cell expansion)
- SOX12 (SRY-box transcription factor 12)
- BBLN (bublin coiled coil protein)
- KLHL14 (kelch like family member 14)
- LEMD1 (LEM domain containing 1)
- LRRC61 (leucine rich repeat containing 61)
- CTF1 (cardiotrophin 1)
- GPN1 (GPN-loop GTPase 1)
- LZTS3 (leucine zipper tumor suppressor family member 3)
- XPR1 (xenotropic and polytropic retrovirus receptor 1)
- MRPL3 (mitochondrial ribosomal protein L3)
- SMPDL3B (sphingomyelin phosphodiesterase acid like 3B)
- FIGNL2 (fidgetin like 2)
- SAMD10 (sterile alpha motif domain containing 10)
- TMEM120B (transmembrane protein 120B)
- IMPG2 (interphotoreceptor matrix proteoglycan 2)
- MUC16 (mucin 16, cell surface associated)
- ZNF503 (zinc finger protein 503)
- FAM90A1 (family with sequence similarity 90 member A1)
- SPON1 (spondin 1)
- TIMMDC1 (translocase of inner mitochondrial membrane domain containing 1)
- IAH1 (isoamyl acetate hydrolyzing esterase 1 (putative))
- RAB34 (RAB34, member RAS oncogene family)
- KCNK15 (potassium two pore domain channel subfamily K member 15)
- WNT10A (Wnt family member 10A)
- PRSS21 (serine protease 21)
- GPR39 (G protein-coupled receptor 39)
- DOK5 (docking protein 5)
- GALNT11 (polypeptide N-acetylgalactosaminyltransferase 11)
- EMX2 (empty spiracles homeobox 2)
- FAM171A2 (family with sequence similarity 171 member A2)
- KLK7 (kallikrein related peptidase 7)
- PFN4 (profilin family member 4)
- FOLR1 (folate receptor alpha)
- BANF1 (barrier to autointegration nuclear assembly factor 1)
- CTXN1 (cortexin 1)
- CHRAC1 (chromatin accessibility complex subunit 1)
- MSLN (mesothelin)
- TMEM14B (transmembrane protein 14B)
- C2orf68 (chromosome 2 open reading frame 68)
- HOXD3 (homeobox D3)
- VPS37D (VPS37D subunit of ESCRT-I)
- OST4 (oligosaccharyltransferase complex subunit 4, non-catalytic)
- TMEM223 (transmembrane protein 223)
- CD47 (CD47 molecule)
- KCP (kielin cysteine rich BMP regulator)
- TMEM179B (transmembrane protein 179B)
- STMP1 (short transmembrane mitochondrial protein 1)
- HOXD1 (homeobox D1)
- LYPD1 (LY6/PLAUR domain containing 1)
- CDKN2A (cyclin dependent kinase inhibitor 2A)
- IFT22 (intraflagellar transport 22)
- BABAM2 (BRISC and BRCA1 A complex member 2)
- IRF2BPL (interferon regulatory factor 2 binding protein like)
- MIX23 (mitochondrial matrix import factor 23)
- NDUFS8 (NADH:ubiquinone oxidoreductase core subunit S8)
- DOK7 (docking protein 7)
- MAPK15 (mitogen-activated protein kinase 15)
- CLCF1 (cardiotrophin like cytokine factor 1)
- BTG3 (BTG anti-proliferation factor 3)
- MRPL33 (mitochondrial ribosomal protein L33)
- RHOF (ras homolog family member F, filopodia associated)
- MEIS1 (Meis homeobox 1)
- ZFP92 (ZFP92 zinc finger protein)
- MAP3K13 (mitogen-activated protein kinase kinase kinase 13)
- PIP5KL1 (phosphatidylinositol-4-phosphate 5-kinase like 1)
- NPR1 (natriuretic peptide receptor 1)
- LYG1 (lysozyme g1)
- SUPT7L (SPT7 like, STAGA complex subunit gamma)
- MAJIN (membrane anchored junction protein)
- ZSWIM4 (zinc finger SWIM-type containing 4)
- MLF1 (myeloid leukemia factor 1)
- RBM38 (RNA binding motif protein 38)
- TMEM278 (transmembrane protein 278)
- BLACAT1 (BLACAT1 overlapping LEMD1 locus)
- WT1 (WT1 transcription factor)
- CLDN6 (claudin 6)
- AHDC1 (AT-hook DNA binding motif containing 1)
- NUAK2 (NUAK family kinase 2)
- LRRTM1 (leucine rich repeat transmembrane neuronal 1)
- DPY30 (dpy-30 histone methyltransferase complex regulatory subunit)
- PPP1R14B (protein phosphatase 1 regulatory inhibitor subunit 14B)
- UBE2E2 (ubiquitin conjugating enzyme E2 E2)
- ATRAID (all-trans retinoic acid induced differentiation factor)
- RCN2 (reticulocalbin 2)
- OTUB1 (OTU deubiquitinase, ubiquitin aldehyde binding 1)
- BCAM (basal cell adhesion molecule (Lutheran blood group))
- MPV17 (mitochondrial inner membrane protein MPV17)
- MOSPD3 (motile sperm domain containing 3)
- RHEB (Ras homolog, mTORC1 binding)
- HOXD4 (homeobox D4)
- PARS2 (prolyl-tRNA synthetase 2, mitochondrial)
- PNOC (prepronociceptin)
- CMTM7 (CKLF like MARVEL transmembrane domain containing 7)
- ZNF579 (zinc finger protein 579)
- TMEM139 (transmembrane protein 139)
- AGBL5 (AGBL carboxypeptidase 5)
